# Anterior chamber anomalies

Organism: Homo sapiens
Source: Enrichr library DisGeNET
Set type: genes associated with a disease
Resource: https://www.disgenet.org

Genes (11):
MITF, COLEC10, MASP1, COLEC11, ASXL1, FOXC1, CHST14, EYA1, FGFR1, KLHL7, PITX2
